Organism: Mus musculus
Source: miEAA, NPInter mature

microRNAs (6):
- mmu-miR-136-5p
- mmu-miR-139-5p
- mmu-miR-144-3p
- mmu-miR-15a-5p
- mmu-miR-320-3p
- mmu-miR-582-5p

microRNA set: Tsga10
